Organism: Macaca mulatta
Source: Gene Ontology annotations
Aspect: molecular function
Evidence codes: IEA electronic annotation

Genes annotated directly (3):
- PLA2G15 (phospholipase A2 group XV): enables, IEA
- PNPLA2 (patatin like phospholipase domain containing 2): enables, IEA
- PNPLA4 (patatin like phospholipase domain containing 4): enables, IEA

Further genes annotated to more specific terms (18):
- LCLAT1 (lysocardiolipin acyltransferase 1)
- PNPLA5 (patatin like phospholipase domain containing 5)
- AGPAT5
- LPCAT2 (lysophosphatidylcholine acyltransferase 2)
- AGPAT4
- DGAT1
- LPCAT1 (lysophosphatidylcholine acyltransferase 1)
- PNPLA3 (patatin like phospholipase domain containing 3)
- AGPAT1
- MOGAT2
- LPGAT1 (lysophosphatidylglycerol acyltransferase 1)
- DGAT2
- AGPAT3
- MOGAT1
- AGPAT2
- MOGAT3
- ABHD5 (abhydrolase domain containing 5, lysophosphatidic acid acyltransferase)
- GPAT3 (glycerol-3-phosphate acyltransferase 3)

GO term: acylglycerol O-acyltransferase activity
Catalysis of the transfer of an acyl group to an oxygen atom on the acylglycerol molecule.
Identifier: GO:0016411
Parent terms: is a acyltransferase activity, transferring groups other than amino-acyl groups
Child terms with annotated genes: 1-acylglycerol-3-phosphate O-acyltransferase activity (11); 2-acylglycerol O-acyltransferase activity (6); diacylglycerol O-acyltransferase activity (5); mono-olein transacylation activity (3); diolein transacylation activity (4)
